Organism: Nakaseomyces glabratus CBS 138
Source: Gene Ontology annotations
Aspect: biological process
Evidence codes: IEA electronic annotation

Genes annotated directly (1):
- CAGL0B01881g: acts upstream of or within, IEA

GO term: tRNA N2-guanine methylation
The process whereby a guanine in a tRNA is methylated at the N2 position of guanine.
Identifier: GO:0002940
Parent terms: is a tRNA methylation
